# MHC class II receptor activity

Organism: Homo sapiens
Source: Harmonizome dataset GO Molecular Function Annotations 2023
Set type: molecular function
Association: gene-molecular function associations from curated gene annotations
Measurement: association by literature curation

Combining with an MHC class II protein complex and transmitting the signal from one side of the membrane to the other to initiate a change in cell activity. (Gene Ontology, GO_0032395)

Genes (10):
- GNAO1 (G protein subunit alpha o1)
- HLA-DOA (major histocompatibility complex, class II, DO alpha)
- HLA-DOB (major histocompatibility complex, class II, DO beta)
- HLA-DPA1 (major histocompatibility complex, class II, DP alpha 1)
- HLA-DQA1 (major histocompatibility complex, class II, DQ alpha 1)
- HLA-DQA2 (major histocompatibility complex, class II, DQ alpha 2)
- HLA-DQB2 (major histocompatibility complex, class II, DQ beta 2)
- HLA-DRA (major histocompatibility complex, class II, DR alpha)
- HLA-DRB1 (major histocompatibility complex, class II, DR beta 1)
- HLA-DRB3 (major histocompatibility complex, class II, DR beta 3)

Link: http://amigo.geneontology.org/amigo/term/GO:0032395
